Gene list: TG(22:5(7Z,10Z,13Z,16Z,19Z)/24:0/22:6(4Z,7Z,10Z,13Z,16Z,19Z))
Species: Homo sapiens
Database: Harmonizome dataset HMDB Metabolites of Enzymes
Link: http://www.hmdb.ca/metabolites/HMDB55823
Set type: metabolite
Association: protein-metabolite associations by manual literature curation
Measurement: association by literature curation

Genes (34):
APOA1, APOA4, APOA5, APOB, APOC3, APOE, CD36, CEL, CES1, CETP, CPT1A, CPT1B, CPT2, DGAT1, DGAT2, LIPA, LIPC, LIPE, LIPF, LIPG, LPL, MGLL, MOGAT1, MOGAT2, MOGAT3,
MTTP, P4HB, PLB1, PNLIP, PNLIPRP1, PNLIPRP2, PNPLA3, PNPLA4, SLC27A1
